retrograde transport, endosome to Golgi
Homo sapiens, Harmonizome dataset GO Biological Process Annotations 2025

The directed movement of membrane-bounded vesicles from endosomes back to the trans-Golgi network where they are recycled for further rounds of transport. (Gene Ontology, GO_0042147)

Link: http://amigo.geneontology.org/amigo/term/GO:0042147
Set type: biological process
Association: gene-biological process associations from curated gene annotations
Measurement: association by literature curation

Genes (96):
AKR1B10, ANKFY1, ARFRP1, ARL8B, BAIAP3, BET1L, BLTP3B, CLN5, CLTC, CLTCL1, DCTN1, DENND2A, DENND5A, EHD3, ERC1, EVI5, GCC2, GGA1, GOSR1, HEATR5A, HEATR5B, LMAN1, MAGEL2, PHETA1, PHETA2,
PIKFYVE, PLEKHA3, PLEKHJ1, PREPL, PTGES2, RAB14, RAB29, RAB41, RAB4B, RAB6A, RAB6B, RAB6C, RAB6D, RAB7A, RAB7B, RAB9A, RAB9B, RBSN, RCSD1, RGPD1, RHOBTB3, RIC1, RNF126, RUFY1, SGSM2,
SLC66A2, SNX1, SNX12, SNX2, SNX3, SNX32, SNX5, SNX6, SNX8, SORL1, SPAG9, STX10, STX16, STX5, STX6, SURF4, TBC1D10A, TBC1D10B, TBC1D10C, TBC1D14, TBC1D17, TBC1D23, TBC1D5, TMED9, TMEM87A,
TMEM87B, TRAPPC10, TRIM27, UBE2O, VAMP3, VPS26A, VPS26B, VPS29, VPS35, VPS50, VPS51, VPS52, VPS53, VPS54, VTI1A, VTI1B, WASHC1, WASHC2A, WASHC2C, WIPF3, YKT6
